cytoskeleton organization
Xenopus tropicalis, Gene Ontology annotations

A process that is carried out at the cellular level which results in the assembly, arrangement of constituent parts, or disassembly of cytoskeletal structures.

Identifier: GO:0007010
Synonyms: cytoskeleton organisation
Parent terms: is a organelle organization
Child terms with annotated genes: microtubule cytoskeleton organization (344); actin cytoskeleton organization (312); cortical cytoskeleton organization (29); establishment or maintenance of cytoskeleton polarity (1); septin cytoskeleton organization (2); intermediate filament cytoskeleton organization (62); cytoskeletal rearrangement involved in phagocytosis, engulfment (5); postsynaptic cytoskeleton organization (3)
Aspect: biological process
Further genes annotated only to more specific terms: 698
Evidence codes: IBA biological aspect of ancestor; IEA electronic annotation

Genes annotated directly: acts upstream of or within, IEA (23):
ablim1, ablim2, ablim3, add1, agrn, avil, cap1, cap2, cdc42bpa, cdc42bpb, cdc42bpg, dmtn, fmnl1, fmnl2, fmnl3, gan, lats2, myh9, rhou, rhov, svil, vil1, vill

Genes annotated directly: involved in, IBA (27):
- mast1 (microtubule associated serine/threonine kinase 1)
- sorbs1 (sorbin and SH3 domain containing 1)
- mast3 (microtubule associated serine/threonine kinase 3)
- wtip (WT1 interacting protein)
- cfap410 (cilia and flagella associated protein 410)
- sorbs2 (sorbin and SH3 domain containing 2)
- pacsin2 (protein kinase C and casein kinase substrate in neurons 2)
- strip1 (striatin interacting protein 1)
- limd1 (LIM domains containing 1)
- fgd1 (FYVE, RhoGEF and PH domain containing 1)
- strip2 (striatin interacting protein 2)
- mast4 (microtubule associated serine/threonine kinase family member 4)
- sorbs3 (sorbin and SH3 domain containing 3)
- brwd3 (bromodomain and WD repeat domain containing 3)
- fgd4 (FYVE, RhoGEF and PH domain containing 4)
- phip (pleckstrin homology domain interacting protein)
- arhgap10 (Rho GTPase activating protein 10)
- sh3bgrl3 (SH3 domain binding glutamate-rich protein like 3)
- fgd3 (FYVE, RhoGEF and PH domain containing 3)
- sh3d19 (SH3 domain containing 19)
- syne2 (spectrin repeat containing, nuclear envelope 2)
- pacsin3 (protein kinase C and casein kinase substrate in neurons 3)
- pacsin1 (protein kinase C and casein kinase substrate in neurons 1)
- MGC147475 (uncharacterized protein MGC147475)
- naa25 (N(alpha)-acetyltransferase 25, NatB auxiliary subunit)
- mast2 (microtubule associated serine/threonine kinase 2)
- brwd1 (bromodomain and WD repeat domain containing 1)
